chemical compound accumulation: decreased (ADP)
Saccharomyces cerevisiae S288C, Saccharomyces Genome Database phenotype annotations

Parent terms: is a chemical compound accumulation: decreased

Genes whose perturbation gives this phenotype (4):
- CDC48 (AAA family ATPase CDC48): conditional, classical genetics, 0.8-fold decrease in ADP relative to wt PMID:36761826
- ADK1 (adenylate kinase ADK1): null, classical genetics PMID:18433446
- SMN1 (Smn1p): overexpression, classical genetics, reduction in the levels of ADP relative to wt cells PMID:35123996
- PET9 (ADP/ATP carrier protein PET9): reduction of function, classical genetics, level of mitochondrial ADP significantly reduced PMID:29688796
